Organism: Homo sapiens
Source: Harmonizome dataset GO Molecular Function Annotations 2015
Set type: molecular function

Genes (9):
- HCFC1 (host cell factor C1)
- KANSL1 (KAT8 regulatory NSL complex subunit 1)
- KANSL2 (KAT8 regulatory NSL complex subunit 2)
- KANSL3 (KAT8 regulatory NSL complex subunit 3)
- KAT8 (lysine acetyltransferase 8)
- MCRS1 (microspherule protein 1)
- OGT (O-linked N-acetylglucosamine (GlcNAc) transferase)
- PHF20 (PHD finger protein 20)
- WDR5 (WD repeat domain 5)

Gene set: histone acetyltransferase activity (h4-k16 specific)
Catalysis of the reaction: acetyl-CoA + histone H4 L-lysine (position 16) = CoA + histone H4 N6-acetyl-L-lysine (position 16). This reaction represents the addition of an acetyl group to the lysine at position 16 of histone H4. (Gene Ontology, GO_0046972)
Link: http://amigo.geneontology.org/amigo/term/GO:0046972
